Pyruvate Metabolism, Inborn Errors
Homo sapiens, Rat Genome Database disease ontology annotations

Hereditary disorders of pyruvate metabolism. They are difficult to diagnose and describe because pyruvate is a key intermediate in glycolysis, gluconeogenesis, and the tricarboxylic acid cycle. Some inherited metabolic disorders may alter pyruvate metabolism indirectly. Disorders in pyruvate metabolism appear to lead to deficiencies in neurotransmitter synthesis and, consequently, to nervous system disorders.

Identifier: DOID:9002994
Parent terms: is a carbohydrate metabolic disorder
Child terms with annotated genes: mitochondrial pyruvate carrier deficiency (1); congenital nonspherocytic hemolytic anemia 2 (2); pyruvate decarboxylase deficiency (8); pyruvate carboxylase deficiency disease (2); Leigh disease (70); Hyperglycinemia, Lactic Acidosis, and Seizures (2)
Evidence codes: EXP inferred from experiment

Genes annotated directly (1):
- PDHA1 (pyruvate dehydrogenase E1 subunit alpha 1): EXP from CTD PMID:2378353

Further genes annotated to more specific terms (80):
ATP5PO, BAP1, BCS1L, COQ9, COX10, COX15, DLAT, DLD, E4F1, ECHS1, ERCC8, FARS2, FASTKD2, FBXL4, FOXRED1, GFM1, GFM2, HTRA2, IARS2, KGD4, LIAS, LIPT1, LOC112529895, LOC112939935, LOC125371495,
LRPPRC, MPC1, MT-ATP6, MT-ATP8, MT-CO1, MT-CO2, MT-CO3, MT-CYB, MT-ND1, MT-ND2, MT-ND3, MT-ND4, MT-ND4L, MT-ND5, MT-ND6, MT-TH, MT-TI, MT-TK, MT-TL1, MT-TV, MT-TW, MTFMT, NDUFA10, NDUFA12, NDUFA9,
NDUFAF2, NDUFAF5, NDUFAF6, NDUFS1, NDUFS2, NDUFS3, NDUFS4, NDUFS7, NDUFS8, NDUFV1, NTRK1, PARL, PC, PCK2, PDHB, PDHX, PDP1, PKLR, PYROXD2, SCO1, SDHA, SDHC, SERAC1, SLC19A3, SOD2,
SURF1, TACO1, TIMMDC1, TPK1, VPS13D
